actin nucleation
Bos taurus, Gene Ontology annotations

The initial step in the formation of an actin filament, in which actin monomers combine to form a new filament. Nucleation is slow relative to the subsequent addition of more monomers to extend the filament.

Identifier: GO:0045010
Synonyms: actin filament nucleation
Parent terms: is a actin filament organization
Child terms with annotated genes: Arp2/3 complex-mediated actin nucleation (15); 'de novo' actin filament nucleation (1)
Aspect: biological process
Evidence codes: IDA direct assay; IEA electronic annotation

Genes annotated directly (4):
- SPIRE1 (spire type actin nucleation factor 1): involved in, IEA
- FMN1 (formin 1): involved in, IEA
- SCIN (scinderin): involved in, IDA PMID:15686479
- SPIRE2 (spire type actin nucleation factor 2): involved in, IEA

Further genes annotated to more specific terms (15):
ARPC5L, ACTR3B, IQGAP2, ARPC2, ARPC5, JMY, WASHC1, ACTR2, WIPF3, ARPC1B, ACTR3, ARPC3, ARPC1A, ARPC4, A0ABI0NK72
